MP_POSTAXIAL_POLYDACTYLY
Mus musculus, MSigDB 2026.2.Mm, Mammalian Phenotype Ontology

duplication of all or part of any of the rays except the first ray on one or more of the autopods

Exact source: MP:0009744

Members (10):
Crabp2, Fgfr1, Hoxd13, Inpp5e, Kif7, Ptk7, Tbx2, Tfap2b, Tmem216, Txndc15
